Organism: Pseudomonas aeruginosa PAO1
Source: Gene Ontology annotations
Aspect: molecular function
Evidence codes: IEA electronic annotation

Genes annotated directly (1):
- arnB (UDP-4-amino-4-deoxy-L-arabinose--oxoglutarate aminotransferase): enables, IEA

GO term: UDP-4-amino-4-deoxy-L-arabinose:2-oxoglutarate transaminase activity
Catalysis of the reaction: UDP-4-amino-4-deoxy-beta-L-arabinose + 2-oxoglutarate = UDP-beta-L-threo-pentopyranos-4-ulose + L-glutamate.
Identifier: GO:0099620
Synonyms: UDP-(beta-L-threo-pentapyranosyl-4''-ulose diphosphate) aminotransferase; UDP-4-amino-4-deoxy-beta-L-arabinose:2-oxoglutarate aminotransferase; UDP-4-amino-4-deoxy-L-arabinose---oxoglutarate aminotransferase; UDP-Ara4O aminotransferase; UDP-L-Ara4N transaminase
Parent terms: is a transaminase activity
